# FABP4

Organism: Homo sapiens
Source: Harmonizome dataset Pathway Commons Protein-Protein Interactions
Set type: interacting protein
Association: protein-protein associations from low-throughput or high-throughput protein-protein interaction data
Measurement: association by data aggregation

fatty acid binding protein 4, adipocyte. FABP4 encodes the fatty acid binding protein found in adipocytes. Fatty acid binding proteins are a family of small, highly conserved, cytoplasmic proteins that bind long-chain fatty acids and other hydrophobic ligands. It is thought that FABPs roles include fatty acid uptake, transport, and metabolism. [provided by RefSeq, Jul 2008] (NCBI Entrez Gene Database, 2167)

Genes (43):
CSTF1 MYH2 PRPF31 LIPE KRT81 MYH4 CHD3 PRPF4 LSM6 PRKCI NAA38 EXT2 CALML3 SELENBP1 ALDOA ACP1 PRPF3 VSIG8 KRT34 OSTF1 KRT85 MEPCE LSM4 ACTB TNK2
RNF40 INSR USP15 SNCG LRRC15 ZBED1 CKB ZNF16 LSM2 PSMD11 VIM LGALS7B KRT33B ADSL TUT1 PPIH KRT31 PGAM2

Link: http://www.ncbi.nlm.nih.gov/gene/2167
